# response to endoplasmic reticulum stress

Organism: Schizosaccharomyces pombe
Source: Gene Ontology annotations
Aspect: biological process
Evidence codes: EXP inferred from experiment; IBA biological aspect of ancestor; ISO sequence orthology; ISS sequence or structural similarity

Any process that results in a change in state or activity of a cell (in terms of movement, secretion, enzyme production, gene expression, etc.) as a result of a stress acting at the endoplasmic reticulum. ER stress usually results from the accumulation of unfolded or misfolded proteins in the ER lumen.

Genes annotated directly (5):
- bsd1 (heavy metal ion homeostasis protein): involved in, EXP PMID:39601909
- pdi1 (protein disulfide isomerase): involved in, IBA
- pdi4 (protein disulfide isomerase): involved in, IBA
- sks2 (ribosome-associated molecular chaperone Sks2): involved in, ISO
- SPOM_SPCC777.12C (ER stress response thioredoxin family membrane disulfide oxidoreductase): involved in, ISS

Further genes annotated to more specific terms (48):
- dcr2 (phosphoprotein phosphatase)
- ski2 (Ski complex RNA helicase Ski2)
- new13 (protein new13)
- scj1 (DNAJ domain-containing protein Scj1)
- ubc6 (ubiquitin conjugating enzyme Ubc6)
- SPOM_SPBP4H10.19C (calreticulin/calnexin-like protein)
- ski7 (ski complex-interacting GTPase)
- ero11 (ER oxidoreductin Ero1a)
- rhp23 (UV excision repair protein rhp23)
- bip1 (ER heat shock protein BiP)
- hrd1 (synviolin family ubiquitin-protein ligase Hrd1)
- mns1 (mannosyl-oligosaccharide 1,2-alpha-mannosidase)
- ero12 (ER protein folding oxidoreductin Ero1b)
- cdc48 (AAA family ATPase CDC48)
- ngl1 (peptide N-glycanase)
- SPOM_SPAC4G9.19 (DNAJB family protein)
- hul5 (ubiquitin-protein ligase E3)
- vms1 (protein Vms1)
- SPOM_SPAC9E9.04 (bcap family protein)
- mnl1 (alpha mannosidase Mnl1)
- ubc7 (ubiquitin-conjugating enzyme Ubc7)
- SPOM_SPAC1687.17C (Der1 family protein)
- doa10 (ubiquitin ligase Doa10)
- ufd2 (ubiquitin-protein ligase E4)
- npl4 (ubiquitin ligase complex subunit Npl4)
- cnx1 (calnexin Cnx1)
- dsc5 (UBA/UAS domain-containing protein)
- ire1 (serine/threonine protein kinase Ppk4)
- rnf170 (ubiquitin-protein ligase E3)
- ubc1 (ubiquitin conjugating enzyme Ubc1)
- dom34 (translation release factor eRF1 family protein)
- bxi1 (BAX inhibitor family protein Bxi1)
- ecm29 (proteasome assembly chaperone Ecm29)
- dsk2 (ubiquitin domain-containing protein Dsk2)
- otu1 (ubiquitin-specific protease OTU1)
- rpt4 (proteasome regulatory subunit Rpt4)
- hrd302 (protein Hrd302)
- ufd1 (Hrd1 ubiquitin ligase complex subunit Ufd1)
- pdi5 (protein disulfide isomerase)
- hrd3 (HRD ubiquitin ligase complex subunit)
- der1 (Der1 family protein)
- hbs1 (translation release factor complex GTPase subunit)
- ypf1 (aspartic endopeptidase Ypf1)
- otu2 (OUT family ubiquitin-specific cysteine protease Otu2)
- ptc2 (serine/threonine protein phosphatase PP2C catalytic subunit Ptc2)
- erm1 (metallopeptidase 1)
- yos9 (putative misfolded glycoprotein sensor Yos9)
- cue1 (CUE domain-containing Cue1/4 family protein)

Identifier: GO:0034976
Synonyms: cellular response to endoplasmic reticulum stress; ER stress response; response to ER stress
Parent terms: is a cellular response to stress
Child terms with annotated genes: endoplasmic reticulum unfolded protein response (16); ERAD pathway (38)
